# hsa-miR-616

Organism: Homo sapiens
Source: Harmonizome dataset TargetScan Predicted Conserved microRNA Targets
Set type: microRNA
Association: target gene-microRNA associations predicted using conserved miRNA seed sequences
Measurement: association by computational motif search

microRNA 616. microRNAs (miRNAs) are short (20-24 nt) non-coding RNAs that are involved in post-transcriptional regulation of gene expression in multicellular organisms by affecting both the stability and translation of mRNAs. miRNAs are transcribed by RNA polymerase II as part of capped and polyadenylated primary transcripts (pri-miRNAs) that can be either protein-coding or non-coding. The primary transcript is cleaved by the Drosha ribonuclease III enzyme to produce an approximately 70-nt stem-loop precursor miRNA (pre-miRNA), which is further cleaved by the cytoplasmic Dicer ribonuclease to generate the mature miRNA and antisense miRNA star (miRNA*) products. The mature miRNA is incorporated into a RNA-induced silencing complex (RISC), which recognizes target mRNAs through imperfect base pairing with the miRNA and most commonly results in translational inhibition or destabilization of the target mRNA. The RefSeq represents the predicted microRNA stem-loop. [provided by RefSeq, Sep 2009] (NCBI Entrez Gene Database, 693201)

Genes (182):
PPM1H CACNA1B SNX29 KCNA4 RDH11 VAX2 ATP13A4 ANTXR1 ERO1A ZNF512 USP51 CPSF7 GPBP1L1 QSER1 AP1AR COL5A2 SPOPL P4HA1 ADAMTS6 RACGAP1 NFIA MMAB DCC UNC119B GALNT1
MAP3K2 EPHB1 PRDM1 SREBF1 RAB33B ADD1 KMO CHRM1 SLC31A1 CLCN2 PAX6 ITGB8 JOSD1 CD2AP PTEN BMPR2 SV2B CYRIB CDS2 ABHD2 KIAA1549L INTS3 CD34 OLFML2B HNRNPF
GLYR1 ZNF22 MARCHF1 KCNK10 DNAJB5 ARHGEF9 NTN1 TP53BP2 SLAIN2 TSHZ2 MAP4K4 PRKAG1 STXBP5L GNPNAT1 TMBIM6 CSRNP3 PSMA2 CAPRIN1 GLI1 CEMIP2 HOXC13 ABCC12 KRAS ZNF292 ZC3H12B
SLC26A9 KCNAB2 NOL4 GRID1 PDE4D BSN CUL2 TMEM132B AKIRIN2 TMCC1 FBXL20 PDE8A CCDC122 ARNT ANGPTL2 TLK1 NEDD4L VAPB MLLT6 FGF14 KCNQ5 CAMK2D CCNT2 HOGA1 ACVR2A
NIPA2 FOXP2 RIMKLB ZNF664 FAM124A TM2D2 AIMP1 WNT2 CBX5 ZMAT3 STRIP2 NRP2 TEAD1 KLF3 BICRAL EPHB2 WDR72 METTL8 GSK3B IRF2BP2 MPZ EIF5 OTULINL AKAP6 TNRC6C
SPTBN1 MBNL3 LRRFIP1 PCDH17 CPLX2 MAPK1IP1L SPTLC3 TFRC MLLT3 PAPOLG DLGAP2 ARL3 EFNB2 UBASH3B NFASC USP8 NR3C1 CACNG2 TRAF3 LPIN2 STN1 BACH1 PALM2AKAP2 FAT3 NFIB
SEL1L PLCXD3 NHS XIAP RUNX1T1 SPRY3 ONECUT2 TAOK1 SAMD12 MIER3 TTC9 CREBZF ANK3 TTBK1 PTER TMEM86A SLC6A17 SBSPON RORA HNRNPA3 OSTM1 ANTXR2 CLYBL PRTG SHANK2
AQP4 SLC1A2 KLHL6 ITIH5 AAK1 ARHGAP26 BACH2

Link: http://www.targetscan.org/cgi-bin/targetscan/vert_70/targetscan.cgi?mirg=hsa-miR-616
